Organism: Danio rerio
Source: Gene Ontology annotations
Aspect: molecular function
Evidence codes: IBA biological aspect of ancestor; ISS sequence or structural similarity

Genes annotated directly (1):
- rimkla (ribosomal modification protein rimK like family member A): enables, ISS; IBA

GO term: N-acetyl-L-aspartate-L-glutamate ligase activity
Catalysis of the reaction: ATP + N-acetyl-L-aspartate + L-glutamate = ADP + phosphate + N-acetylaspartyl-glutamate.
Identifier: GO:0072590
Parent terms: is a ligase activity, forming carbon-nitrogen bonds
